Organism: Drosophila melanogaster
Source: Gene Ontology annotations
Aspect: biological process
Evidence codes: IBA biological aspect of ancestor; IDA direct assay; IEA electronic annotation; ISS sequence or structural similarity; NAS non-traceable author statement; TAS traceable author statement

Genes annotated directly (20):
- Prim1 (DNA primase subunit 1): involved in, IDA PMID:2128488; IDA PMID:6403945; IDA PMID:6773966
- Orc2 (Origin recognition complex subunit 2): involved in, ISS PMID:7502079
- PCNA (Proliferating cell nuclear antigen): involved in, TAS PMID:9560378
- Orc5 (Origin recognition complex subunit 5): involved in, ISS PMID:7502079
- PolG1 (DNA polymerase gamma subunit 1): involved in, IDA PMID:10329675; IDA PMID:11294646; IDA PMID:1429661; IDA PMID:14754882; 6 more
- PolD3 (DNA polymerase delta subunit 3): involved in, NAS PMID:31100062
- Prim2 (DNA primase subunit 2): involved in, IDA PMID:2128488; IDA PMID:6403945; IDA PMID:6773966
- PolE2 (DNA polymerase epsilon subunit 2): involved in, NAS PMID:31933406; IEA; IBA
- PolE4 (DNA polymerase epsilon subunit 4): involved in, NAS PMID:31933406; ISS; IBA
- PolA2 (DNA polymerase alpha subunit 2): involved in, IDA PMID:2128488; IDA PMID:6403945
- PolD1 (DNA polymerase delta subunit 1): involved in, IDA PMID:1360647; NAS PMID:31100062; IDA PMID:7907087; IDA PMID:8415662; 1 more
- Chrac-14 (Chromatin accessibility complex 14kD protein): involved in, NAS PMID:31933406; ISS
- RPA1: involved in, IDA PMID:8494903
- PolE1 (DNA polymerase epsilon subunit 1): involved in, NAS PMID:31933406; IDA PMID:9016770
- Sld5 (Sld5): involved in, IEA
- Orc1 (Origin recognition complex subunit 1): involved in, IEA
- PolD2 (DNA polymerase delta subunit 2): involved in, NAS PMID:31100062
- PolA1 (DNA polymerase alpha subunit 1): involved in, IDA PMID:1360647; IDA PMID:2128488; IDA PMID:3119583; IDA PMID:3129427; 3 more
- PolQ (DNA polymerase theta): involved in, IEA
- PolG2 (DNA polymerase gamma subunit 2): involved in, IDA PMID:10329675; IDA PMID:11294646; IDA PMID:1429661; IDA PMID:14754882; 5 more

Genes annotated directly: involved in, IBA (8):
- CG14805 (uncharacterized protein)
- CG3430 (uncharacterized protein)
- CG8142 (uncharacterized protein)
- Chrac-16 (Chromatin accessibility complex 16kD protein)
- Ctf4 (Chromosome transmission fidelity 4)
- RfC3
- RfC38
- RfC4

Complexes and other annotated entities (2):
- DNA polymerase delta complex: involved in, NAS PMID:31100062
- DNA polymerase epsilon complex: involved in, NAS PMID:31933406

Further genes annotated to more specific terms (63):
Top3alpha, Eaf6, Psf3, mtDNA-helicase, mtSSB, Ing5, Noc3, Orc4, Marcal1, BOD1, enok, Gen, SuUR, mus101, DNAlig1, Dref, dpa, dup, DNAlig3, timeout, nopo, Rbf, tim, PCNA2, PolrMT,
Myc, ago, Rif1, Psf1, hd, dap, Mcm6, Mcm7, DNAlig4, mei-218, Dna2, Cdc6, fkh, E2f1, CG10336, Mcm3, Br140, ADD1, CG13690, Orc3, Mcm10, CG7457, rec, pita, Btk,
Psf2, SkpA, mus81, Caf1-180, rnh1, Cdc45, spn-A, Orc6, Mcm2, Mcm5, E2f2, CG14803, elg1

GO term: DNA-templated DNA replication
A DNA replication process that uses parental DNA as a template for the DNA-dependent DNA polymerases that synthesize the new strands.
Identifier: GO:0006261
Synonyms: DNA-dependent DNA replication
Parent terms: is a DNA replication
Child terms with annotated genes: mitochondrial DNA replication (7); DNA replication, synthesis of primer (3); DNA replication initiation (27); DNA strand elongation involved in DNA replication (24); DNA replication termination (1); cell cycle DNA replication (32); DNA-templated DNA replication maintenance of fidelity (22)
